Organism: Homo sapiens
Source: Enrichr library Jensen COMPARTMENTS
Set type: proteins located in a subcellular compartment
Resource: http://compartments.jensenlab.org/

Genes (44):
ARF6, CEP55, DCTN3, ECT2, FSD1, HMCN1, HMCN2, ITGB1, LIMA1, MASTL, MEN1, MYH10, MYH9, MYLK, NDE1, NF2, OR2A4, PITPNM1, PKN1, PKN2, PLCD3, PLEKHG6, PLK4, PPP1CC, PSTPIP1,
RAB11A, RAB11FIP3, RAB11FIP4, RAB21, RACGAP1, RALA, RHOA, RHOB, RHOC, SEPTIN12, SEPTIN2, SEPTIN6, SEPTIN7, SPIRE2, SSH1, STAMBP, SVIL, WDR73, ZFYVE19

Gene set: Cell surface furrow
